Compound: desflurane
Species: Homo sapiens
Database: DrugCentral

Targets (23):
- GABRG1 (gamma-aminobutyric acid type A receptor subunit gamma1): positive allosteric modulator; mechanism of action; ion channel
- GABRA3 (gamma-aminobutyric acid type A receptor subunit alpha3): positive allosteric modulator; mechanism of action; ion channel
- GABRB3 (gamma-aminobutyric acid type A receptor subunit beta3): positive allosteric modulator; mechanism of action; ion channel
- GLRA1 (glycine receptor alpha 1): positive modulator; mechanism of action; ion channel
- GABRP (gamma-aminobutyric acid type A receptor subunit pi): positive allosteric modulator; mechanism of action; ion channel
- GABRB2 (gamma-aminobutyric acid type A receptor subunit beta2): positive allosteric modulator; mechanism of action; ion channel
- KCNK3 (potassium two pore domain channel subfamily K member 3): opener; mechanism of action; ion channel
- KCNK9 (potassium two pore domain channel subfamily K member 9): opener; mechanism of action; ion channel
- GABRA5 (gamma-aminobutyric acid type A receptor subunit alpha5): positive allosteric modulator; mechanism of action; ion channel
- GABRE (gamma-aminobutyric acid type A receptor subunit epsilon): positive allosteric modulator; mechanism of action; ion channel
- GABRA6 (gamma-aminobutyric acid type A receptor subunit alpha6): positive allosteric modulator; mechanism of action; ion channel
- GABRG2 (gamma-aminobutyric acid type A receptor subunit gamma2): positive allosteric modulator; mechanism of action; ion channel
- GABRA2 (gamma-aminobutyric acid type A receptor subunit alpha2): positive allosteric modulator; mechanism of action; ion channel
- GABRA1 (gamma-aminobutyric acid type A receptor subunit alpha1): positive allosteric modulator; mechanism of action; ion channel
- GABRD (gamma-aminobutyric acid type A receptor subunit delta): positive allosteric modulator; mechanism of action; ion channel
- GLRB (glycine receptor beta): positive modulator; mechanism of action; ion channel
- GABRB1 (gamma-aminobutyric acid type A receptor subunit beta1): positive allosteric modulator; mechanism of action; ion channel
- GABRA4 (gamma-aminobutyric acid type A receptor subunit alpha4): positive allosteric modulator; mechanism of action; ion channel
- KCNK2 (potassium two pore domain channel subfamily K member 2): opener; mechanism of action; ion channel
- KCNK10 (potassium two pore domain channel subfamily K member 10): opener; mechanism of action; ion channel
- KCNK18 (potassium two pore domain channel subfamily K member 18): opener; mechanism of action; ion channel
- GABRQ (gamma-aminobutyric acid type A receptor subunit theta): positive allosteric modulator; mechanism of action; ion channel
- GABRG3 (gamma-aminobutyric acid type A receptor subunit gamma3): positive allosteric modulator; mechanism of action; ion channel
